Organism: Homo sapiens
Source: Enrichr library Virus-Host PPI P-HIPSTer 2020
Set type: human proteins that interact, or are predicted to interact, with a virus or viral protein
Resource: http://phipster.org/

Genes (107):
- BAG6 (BAG cochaperone 6)
- ISG15 (ISG15 ubiquitin like modifier)
- RPL13 (ribosomal protein L13)
- HMGB1 (high mobility group box 1)
- UBL4A (ubiquitin like 4A)
- ZNF213 (zinc finger protein 213)
- ANKUB1 (ankyrin repeat and ubiquitin domain containing 1)
- EZR (ezrin)
- SUMO1 (small ubiquitin like modifier 1)
- CDC16 (cell division cycle 16)
- HSPA5 (heat shock protein family A (Hsp70) member 5)
- ZNF445 (zinc finger protein 445)
- SRC (SRC proto-oncogene, non-receptor tyrosine kinase)
- UBC (ubiquitin C)
- GRB2 (growth factor receptor bound protein 2)
- STX3 (syntaxin 3)
- ACTN1 (actinin alpha 1)
- FN1 (fibronectin 1)
- UBQLN4 (ubiquilin 4)
- UBTD1 (ubiquitin domain containing 1)
- TRIB3 (tribbles pseudokinase 3)
- TUBA1B (tubulin alpha 1b)
- SFN (stratifin)
- SPTAN1 (spectrin alpha, non-erythrocytic 1)
- TSG101 (tumor susceptibility 101)
- CTNNB1 (catenin beta 1)
- TARS1 (threonyl-tRNA synthetase 1)
- YWHAQ (tyrosine 3-monooxygenase/tryptophan 5-monooxygenase activation protein theta)
- PSMD1 (proteasome 26S subunit, non-ATPase 1)
- MDM2 (MDM2 proto-oncogene)
- MSN (moesin)
- BAG3 (BAG cochaperone 3)
- HSPA4 (heat shock protein family A (Hsp70) member 4)
- CLTC (clathrin heavy chain)
- ZNF165 (zinc finger protein 165)
- CDK2 (cyclin dependent kinase 2)
- FGA (fibrinogen alpha chain)
- ZSCAN10 (zinc finger and SCAN domain containing 10)
- UHRF2 (ubiquitin like with PHD and ring finger domains 2)
- RBL1 (RB transcriptional corepressor like 1)
- YWHAH (tyrosine 3-monooxygenase/tryptophan 5-monooxygenase activation protein eta)
- NEDD8 (NEDD8 ubiquitin like modifier)
- BAIAP2L2 (BAR/IMD domain containing adaptor protein 2 like 2)
- SQSTM1 (sequestosome 1)
- YWHAZ (tyrosine 3-monooxygenase/tryptophan 5-monooxygenase activation protein zeta)
- GSK3B (glycogen synthase kinase 3 beta)
- UBL4B (ubiquitin like 4B)
- ITGA4 (integrin subunit alpha 4)
- RNF19B (ring finger protein 19B)
- RBCK1 (RANBP2-type and C3HC4-type zinc finger containing 1)
- NBR1 (NBR1 autophagy cargo receptor)
- UBTD2 (ubiquitin domain containing 2)
- TPM1 (tropomyosin 1)
- PSME3 (proteasome activator subunit 3)
- PPP2R5C (protein phosphatase 2 regulatory subunit B'gamma)
- RAD23B (RAD23 nucleotide excision repair protein B)
- YWHAE (tyrosine 3-monooxygenase/tryptophan 5-monooxygenase activation protein epsilon)
- HERPUD2 (HERPUD family member 2)
- TPM3 (tropomyosin 3)
- UBQLN1 (ubiquilin 1)
- RB1 (RB transcriptional corepressor 1)
- TMUB2 (transmembrane and ubiquitin like domain containing 2)
- VHL (von Hippel-Lindau tumor suppressor)
- RBL2 (RB transcriptional corepressor like 2)
- UBB (ubiquitin B)
- HGS (hepatocyte growth factor-regulated tyrosine kinase substrate)
- SUMO2 (small ubiquitin like modifier 2)
- HSPA8 (heat shock protein family A (Hsp70) member 8)
- STAT3 (signal transducer and activator of transcription 3)
- ZKSCAN7 (zinc finger with KRAB and SCAN domains 7)
- VARS1 (valyl-tRNA synthetase 1)
- STAT1 (signal transducer and activator of transcription 1)
- RPS27A (ribosomal protein S27a)
- PLEC (plectin)
- SUMO3 (small ubiquitin like modifier 3)
- GINS1 (GINS complex subunit 1)
- RAD23A (RAD23 nucleotide excision repair protein A)
- FAF1 (Fas associated factor 1)
- UHRF1 (ubiquitin like with PHD and ring finger domains 1)
- ZSCAN12 (zinc finger and SCAN domain containing 12)
- UBQLN3 (ubiquilin 3)
- OR51G1 (olfactory receptor family 51 subfamily G member 1)
- BRCA1 (BRCA1 DNA repair associated)
- ZFAND4 (zinc finger AN1-type containing 4)
- EP300 (EP300 lysine acetyltransferase)
- STX2 (syntaxin 2)
- TUBG1 (tubulin gamma 1)
- UBD (ubiquitin like modifier D)
- ESR1 (estrogen receptor 1)
- TUBA1A (tubulin alpha 1a)
- CSNK2A1 (casein kinase 2 alpha 1)
- APP (amyloid beta precursor protein)
- CUL3 (cullin 3)
- BAG1 (BAG cochaperone 1)
- ZNF75CP (zinc finger protein 75C, pseudogene)
- UBQLN2 (ubiquilin 2)
- DYNC1H1 (dynein cytoplasmic 1 heavy chain 1)
- HSP90AA1 (heat shock protein 90 alpha family class A member 1)
- DDI1 (DDI proteasomal shuttling factor 1)
- DUSP23 (dual specificity phosphatase 23)
- ATM (ATM serine/threonine kinase)
- ARHGEF4 (Rho guanine nucleotide exchange factor 4)
- SNX32 (sorting nexin 32)
- AP2A1 (adaptor related protein complex 2 subunit alpha 1)
- YWHAB (tyrosine 3-monooxygenase/tryptophan 5-monooxygenase activation protein beta)
- UBQLNL (ubiquilin like)
- YWHAG (tyrosine 3-monooxygenase/tryptophan 5-monooxygenase activation protein gamma)

Set: Human alphaherpesvirus 2 large tegument protein (gene: UL36)
